GO term: positive regulation of DNA replication
Species: Canis lupus familiaris
Database: Gene Ontology annotations
Description: Any process that activates or increases the frequency, rate or extent of DNA replication.
Identifier: GO:0045740
Synonyms: up regulation of DNA replication; up-regulation of DNA replication; upregulation of DNA replication
Parent terms: is a regulation of DNA replication; is a positive regulation of DNA metabolic process
Regulates: positively regulates DNA replication
Child terms with annotated genes: positive regulation of DNA-templated DNA replication (8)
Aspect: biological process
Evidence codes: IEA electronic annotation

Genes annotated directly: involved in, IEA (14):
KAT7 CTC1 NPM2 ATAD5 DNA2 FAF1 EREG A0A8I3ND75 BAZ1A DHX9 EGFR BRPF3 STN1 PCNA

Further genes annotated to more specific terms (8):
- A0A8I3N6F7
- E2F7 (E2F transcription factor 7)
- DBF4B (DBF4B-CDC7 kinase regulatory subunit)
- E2F8 (E2F transcription factor 8)
- CDC7 (cell division cycle 7)
- ENDOG (endonuclease G)
- SSBP1 (single stranded DNA binding protein 1)
- INO80 (INO80 complex ATPase subunit)
